# Hereditary primary Fanconi disease

Organism: Homo sapiens
Source: Enrichr library Rare Diseases AutoRIF ARCHS4 Predictions
Set type: genes associated with a disease
Resource: https://amp.pharm.mssm.edu/geneshot/

Genes (200):
ABCE1, AHCY, ANAPC1, ARHGAP11A, ASPM, ATAD2, ATAD5, ATIC, BLM, BMS1, BRCA1, BRCA2, BRIP1, BUB1, BUB1B, CAD, CCNA2, CCNB1, CCNF, CCT3, CCT5, CCT6A, CCT8, CDC25A, CDC45,
CDC6, CDCA2, CDCA5, CDCA7, CDCA7L, CDK12, CENPU, CHAF1A, CIP2A, CKAP5, CLSPN, CNOT1, CPSF2, CSE1L, CTPS1, DARS2, DDIAS, DDX11, DDX21, DEK, DEPDC1, DHFR, DHX15, DHX9, DKC1,
DNAJC9, DSCC1, DTL, ECT2, EIF3B, EPRS1, ESCO2, ESPL1, ESRP1, EXO1, FANCD2, FANCI, FBXO5, FEN1, FOXM1, G3BP1, GART, GINS1, GINS2, GMPS, GRHL2, HEATR1, HELLS, HJURP, HNRNPF,
HNRNPU, HSP90AB1, HSPD1, IARS1, INCENP, JPT2, KIF11, KIF14, KIF15, KIF20B, KIF22, KIF23, KIF2C, KIF4A, KIFC1, KNTC1, LARP1, LARP4, LIG1, LMNB1, LRPPRC, MAD2L1, MCM10, MCM2, MCM3,
MCM4, MCM5, MCM6, MCM7, MCM8, MDN1, MELK, MKI67, MMS22L, MSH2, MTHFD1, MTHFD2, MYBL2, MYO19, NAA50, NCAPD2, NCAPD3, NCAPG, NCAPG2, NCAPH, NDC1, NEMP1, NOLC1, NPM1, NSD1,
NSD2, NUP153, NUP155, NUP205, NUSAP1, ORC1, PA2G4, PAICS, PARP1, PCNA, PLK4, POLA1, POLA2, POLD1, POLE, POLE2, POLQ, PPAT, PRC1, PRKDC, RACGAP1, RAD18, RAD51AP1, RAD54L, RAN,
RCC1, RCC2, RFC3, RFC4, RFC5, RFWD3, RIF1, RRM1, RRM2, SERBP1, SF3B3, SHCBP1, SKA3, SLC38A1, SMARCC1, SMC1A, SMC2, SMC4, SPAG5, SRPK1, SRSF10, SSRP1, STIL, SUPT16H, SUZ12,
SYNCRIP, TASOR2, TICRR, TIMELESS, TMPO, TOP2A, TOPBP1, TPR, TPX2, TSR1, TTF2, TTK, U2SURP, UHRF1, UNG, VRK1, WDHD1, WDR3, WDR43, WDR76, XPO1, XPOT, XRCC2, XRCC5, ZWINT
